microRNA set: CEP120
Species: Homo sapiens
Database: miEAA, miRTarBase mature

microRNAs (65):
- hsa-let-7a-5p
- hsa-let-7b-5p
- hsa-let-7c-5p
- hsa-let-7d-5p
- hsa-let-7e-5p
- hsa-let-7f-5p
- hsa-let-7g-5p
- hsa-let-7i-5p
- hsa-miR-1233-5p
- hsa-miR-142-5p
- hsa-miR-196a-5p
- hsa-miR-199a-5p
- hsa-miR-199b-5p
- hsa-miR-20a-5p
- hsa-miR-30c-1-3p
- hsa-miR-30c-2-3p
- hsa-miR-3156-5p
- hsa-miR-3671
- hsa-miR-4302
- hsa-miR-4458
- hsa-miR-4500
- hsa-miR-4648
- hsa-miR-4654
- hsa-miR-4769-5p
- hsa-miR-548a-5p
- hsa-miR-548aa
- hsa-miR-548ab
- hsa-miR-548ad-5p
- hsa-miR-548ae-5p
- hsa-miR-548ak
- hsa-miR-548am-5p
- hsa-miR-548ap-3p
- hsa-miR-548ap-5p
- hsa-miR-548aq-5p
- hsa-miR-548ar-5p
- hsa-miR-548as-3p
- hsa-miR-548as-5p
- hsa-miR-548at-3p
- hsa-miR-548au-5p
- hsa-miR-548av-5p
- hsa-miR-548ay-3p
- hsa-miR-548ay-5p
- hsa-miR-548b-5p
- hsa-miR-548bb-5p
- hsa-miR-548c-5p
- hsa-miR-548d-5p
- hsa-miR-548h-5p
- hsa-miR-548i
- hsa-miR-548j-5p
- hsa-miR-548k
- hsa-miR-548l
- hsa-miR-548o-5p
- hsa-miR-548t-3p
- hsa-miR-548w
- hsa-miR-548y
- hsa-miR-559
- hsa-miR-5590-3p
- hsa-miR-5692a
- hsa-miR-6731-5p
- hsa-miR-6778-5p
- hsa-miR-6788-5p
- hsa-miR-6878-5p
- hsa-miR-8054
- hsa-miR-8085
- hsa-miR-98-5p
